Organism: Homo sapiens
Source: miEAA, miRTarBase mature

microRNAs (1):
- hsa-miR-335-5p

microRNA set: CYP21A2
